# altered mitochondrial autophagy pathway

Organism: Homo sapiens
Source: Rat Genome Database Pathway Ontology annotations
Evidence codes: TAS traceable author statement

A mitophagy pathway that deviates from what its normal course should be. Mitochondrial damage and altered mitophagy pathway have been implicated in neurodegenerative diseases associated with aging, such as Parkinson, Huntington and Alzheimer diseases.

Genes annotated directly (2):
- PINK1 (PTEN induced kinase 1): TAS PMID:24735649
- PRKN (parkin RBR E3 ubiquitin protein ligase): TAS PMID:24735649

Identifier: PW:0001958
Parent terms: is a altered non-apoptotic cell death pathway; is a mitochondrial autophagy pathway; is a altered mitochondria homeostasis pathway; is a altered cellular autophagy
